# STK39 (serine/threonine kinase 39)

Organism: Homo sapiens
Source: KEA3, ARCHS4.coexp library
Content: genes co-expressed with the kinase across public RNA-seq samples

Co-expressed genes (300):
ABHD2 ACACA ACSL3 ACVR1B ADAM22 ADAM23 ADAM9 ADAP1 ADCY1 ADD1 ADGRL1 AFDN AFF4 AGAP1 AIDA AK5 AKAP1 AKAP11 AKAP12 AKAP6 ALS2 ANK2 AP1S1 AP2B1 APP
ARF3 ARHGAP21 ARHGAP23 ARHGAP32 ARHGAP35 ARHGAP5 ARHGEF12 ARVCF ATMIN ATN1 ATP1A1 ATP1A3 ATP2A2 ATP2B2 ATP2B3 ATP2B4 ATP9A ATXN7L3 B3GAT1 B4GALT2 BCL2L2 BPNT2 BRSK1 BRSK2 CADM2
CADM4 CALM3 CAMK2N1 CAMSAP1 CAMSAP2 CANX CAPNS1 CAPRIN1 CBX1 CCDC6 CDC42BPB CDK14 CDK19 CEP170B CERS6 CHMP4B CKAP5 CLIP3 CLSTN1 CLTC CMTM4 CORO2B CTIF CTNND1 CTNND2
DAB2IP DCLK1 DIRAS1 DKK3 DLG3 DLG4 DNAJB2 DNAJC5 DNAJC6 DOCK1 DPY19L1 DSG2 DYNC1H1 DYNC1LI2 DYNLL2 EHF EIF4G3 ELAVL3 ELFN2 ENC1 ENDOD1 EPB41L1 ERRFI1 EXOC6B FAM120A
FAM131B FAM168A FAM168B FAM171A1 FAM199X FAM219A FAM3C FAT1 FGF1 FHOD3 FMNL2 FOLH1 GDI1 GIT1 GLUD1 GNAO1 GNB1 GOLGA2P7 GOLM1 GPC1 GPR107 GPR158 GSK3B GTF2I GTF2IP4
HABP4 HDGF HDLBP HECTD1 HIPK2 HNRNPUL2 HPCAL4 HS6ST1 HSPA12A INPP5A IPO7 ITGAV ITPRID2 KBTBD11 KCNA2 KCNJ9 KIAA1549L KIF1A KIF1B KIF3C KIF5A KIF5B KIF5C KITLG KPNB1
KTN1 LMTK3 LSM14B MAN1A2 MAP1A MAP2 MAP4 MAP4K4 MAPK8IP1 MEGF8 MGAT4B MGAT5 MINK1 MLEC MLLT1 MMP15 MPRIP MT-ND3 MTCL1 MTSS2 MTURN MXRA7 MYRF NACC1 NACC2
NAP1L2 NAPB NCKAP1 NCS1 NDFIP1 NDRG4 NEBL NEO1 NETO1 NFE2L1 NFIX NGEF NHSL3 NKX3-1 NLGN2 NOMO2 NOP9 NPTN NRXN2 NTRK2 NTSR1 NYAP1 OCRL PAFAH1B1 PANK3
PDP1 PEA15 PEG3 PEX5 PIK3R2 PIP4K2B PKP4 PLCG1 PPFIA2 PPFIA3 PPFIA4 PPP2CB PPP2R2C PPP3CB PPP3R1 PREPL PRRC2B PRUNE2 PSD3 PTK2 PTPN11 PTPRA PTPRF PTPRK QKI
RAB6B RAD21 RAD23B RAPGEF4 RAPGEF5 RASGRF2 RIMS1 RIMS3 RNF187 ROCK2 RTN4 SCAMP5 SCD SCRN1 SEPTIN10 SEPTIN2 SEPTIN3 SEPTIN8 SH3BP4 SH3D19 SH3GL3 SHC3 SHROOM3 SLC25A23 SLC7A1
SLC8A1 SLK SNAP91 SOCS7 SORD SORT1 SPTAN1 SPTBN1 SPTBN2 SREBF2 STMN3 STRN SV2B SYN2 SYT11 TAF15 TANC1 TAOK1 TCF20 TEF TJP1 TM9SF3 TMOD2 TNPO2 TOM1L2
TOMM20 TPPP TRIM2 TRIM44 TRIP12 TRNP1 UBE2H UBQLN1 UNC13A VAPB WASF3 WDFY3 WDR82 WNK1 WNK2 YBX1 YWHAE YWHAG ZC3H7B ZDHHC20 ZFAND3 ZFP91 ZFYVE9 ZMYND11 ZNF664
